Acute pancreatitis
Homo sapiens, Enrichr library Jensen DISEASES

Set type: genes associated with a disease
Resource: http://diseases.jensenlab.org/

Genes (10):
- HSA-MIR-551B-5P
- HSPA1A (heat shock protein family A (Hsp70) member 1A)
- IL18 (interleukin 18)
- PLA2G10 (phospholipase A2 group X)
- PLA2G1B (phospholipase A2 group IB)
- PLA2G2A (phospholipase A2 group IIA)
- RPAP2 (RNA polymerase II associated protein 2)
- SAT1 (spermidine/spermine N1-acetyltransferase 1)
- SELP (selectin P)
- TGM4 (transglutaminase 4)
